Kabuki Syndrome 1
Homo sapiens, Rat Genome Database disease ontology annotations

Identifier: DOID:9001255
Synonyms: KABUK1
Parent terms: is a Kabuki syndrome
Evidence codes: IAGP association of genotype and phenotype

Genes annotated directly (7):
- DNMT3B (DNA methyltransferase 3 beta): IAGP from ClinVar PMID:25741868
- HCFC1 (host cell factor C1): IAGP from ClinVar PMID:25741868
- KDM6A (lysine demethylase 6A): IAGP from ClinVar PMID:23076834; IAGP from ClinVar PMID:25741868
- KMT2A (lysine methyltransferase 2A): IAGP from ClinVar PMID:25741868
- KMT2B (lysine methyltransferase 2B): IAGP from ClinVar PMID:25741868
- KMT2D (lysine methyltransferase 2D): IAGP from ClinVar; IAGP from OMIM; IAGP from ClinVar PMID:16199547; 27 more
- ZBTB24 (zinc finger and BTB domain containing 24): IAGP from ClinVar PMID:25741868
